polysaccharide catabolic process
Escherichia coli K-12, Gene Ontology annotations

The chemical reactions and pathways resulting in the breakdown of a polysaccharide, a polymer of many (typically more than 10) monosaccharide residues linked glycosidically.

Identifier: GO:0000272
Synonyms: polysaccharide breakdown; polysaccharide catabolism; polysaccharide degradation
Parent terms: is a polysaccharide metabolic process; is a macromolecule catabolic process; is a carbohydrate catabolic process
Child terms with annotated genes: glucan catabolic process (7); pectin catabolic process (1)
Aspect: biological process
Evidence codes: IBA biological aspect of ancestor; IEA electronic annotation

Genes annotated directly (2):
- chbG (chitooligosaccharide monodeacetylase ChbG): involved in, IEA
- malQ (4-alpha-glucanotransferase): involved in, IBA

Further genes annotated to more specific terms (7):
malZ, glgP, bglX, malP, kduI, malS, glgX
